Set: MP_DECREASED_MUSCLE_CELL_RESPIRATION
Species: Mus musculus
Database: MSigDB 2026.2.Mm, Mammalian Phenotype Ontology
Description: reduction in the muscle cells in the enzymatic release of energy from organic compounds (especially carbohydrates and fats) which either requires oxygen (aerobic respiration) or does not (anaerobic respiration)
Exact source: MP:0014908

Members (17):
- Dnm1l (dynamin 1-like)
- Sod2 (superoxide dismutase 2, mitochondrial)
- Lamp2 (lysosomal-associated membrane protein 2)
- Pten (phosphatase and tensin homolog)
- Stmp1 (short transmembrane mitochondrial protein 1)
- Clpp (caseinolytic mitochondrial matrix peptidase proteolytic subunit)
- Fmc1 (formation of mitochondrial complex V assembly factor 1)
- Aifm1 (apoptosis-inducing factor, mitochondrion-associated 1)
- Ecsit (ECSIT signalling integrator)
- Tecrl (trans-2,3-enoyl-CoA reductase-like)
- Ptcd2 (pentatricopeptide repeat domain 2)
- Polg (polymerase (DNA directed), gamma)
- Lep (leptin)
- Atpaf1 (ATP synthase mitochondrial F1 complex assembly factor 1)
- Cdk5rap1 (CDK5 regulatory subunit associated protein 1)
- Cox7a1 (cytochrome c oxidase subunit 7A1)
- Coq6 (coenzyme Q6 monooxygenase)
